Relations of Homo sapiens ARMC5 in curated interaction databases, through Pathway Commons

ARMC5 interacts with AARS1 (BioGRID) [PMID 35687106]; ACBD3 (BioGRID) [PMID 35687106]; ACLY (BioGRID) [PMID 35687106]; ACSL1 (BioGRID) [PMID 35687106]; ACSL3 (BioGRID) [PMID 33961781]; ACTN1 (BioGRID) [PMID 35687106]; ACTN4 (BioGRID) [PMID 35687106]; ADSL (BioGRID) [PMID 35687106]; AKAP8 (BioGRID) [PMID 35687106]; ALDH1B1 (BioGRID) [PMID 35687106]; ALDH3A2 (BioGRID) [PMID 35687106]; AMD1 (BioGRID) [PMID 33961781]; APEX1 (BioGRID) [PMID 28986522]; ARAF (BioGRID) [PMID 35687106]; ATAD3B (BioGRID) [PMID 35687106]; ATF1 (BioGRID) [PMID 35687106]; ATP5F1A (BioGRID) [PMID 35687106]; ATP5F1B (BioGRID) [PMID 35687106]; ATP6V1A (BioGRID) [PMID 35687106]; BASP1 (BioGRID) [PMID 35687106]; BLVRB (BioGRID) [PMID 35687106]; BSG (BioGRID) [PMID 35687106]; CA1 (BioGRID) [PMID 35687106]; CA2 (BioGRID) [PMID 35687106]; CAD (BioGRID) [PMID 35687106].
ARMC5 interacts with CAPRIN1 (BioGRID) [PMID 35687106]; CCAR2 (BioGRID) [PMID 35687106]; CD2BP2 (BioGRID) [PMID 35687106]; CIP2A (BioGRID) [PMID 35687106]; CNOT2 (IntAct/BioGRID) [PMID 32296183]; COL8A1 (IntAct/BioGRID) [PMID 32296183]; COLGALT1 (BioGRID) [PMID 35687106]; COPB1 (BioGRID) [PMID 35687106]; COPG1 (BioGRID) [PMID 35687106]; CSE1L (BioGRID) [PMID 35687106]; CTPS2 (BioGRID) [PMID 35687106]; CUL3 (IntAct/BioGRID) [PMID 21145461, 28514442, 33130828, 33961781, 35563538, 35687106]; DARS1 (BioGRID) [PMID 35687106]; DCTN2 (BioGRID) [PMID 35687106]; DDX20 (BioGRID) [PMID 35687106]; DDX39B (BioGRID) [PMID 35687106]; DHX9 (BioGRID) [PMID 35687106]; DIS3 (BioGRID) [PMID 35687106]; DLAT (BioGRID) [PMID 35687106]; DPYSL2 (BioGRID) [PMID 35687106]; DXO (IntAct/BioGRID) [PMID 26186194, 28514442, 33961781]; DYNC2H1 (BioGRID) [PMID 33961781]; EEF1A1 (BioGRID) [PMID 35687106]; EEF1G (BioGRID) [PMID 35687106]; EEF2 (BioGRID) [PMID 35687106].
ARMC5 interacts with EIF3B (BioGRID) [PMID 35687106]; ENKD1 (IntAct/BioGRID) [PMID 32296183]; ENO1 (BioGRID) [PMID 35687106]; ESPL1 (BioGRID) [PMID 33961781]; EXOC7 (BioGRID) [PMID 35687106]; FAF2 (BioGRID) [PMID 35687106]; FAR1 (BioGRID) [PMID 35687106]; FERMT2 (BioGRID) [PMID 35687106]; FUBP1 (BioGRID) [PMID 35687106]; FUS (BioGRID) [PMID 35687106]; G3BP1 (BioGRID) [PMID 35687106]; GANAB (BioGRID) [PMID 35687106]; GART (BioGRID) [PMID 35687106]; GEMIN5 (BioGRID) [PMID 33961781]; GLUD1 (BioGRID) [PMID 35687106]; GLYCTK (IntAct/BioGRID) [PMID 32296183]; GMPS (BioGRID) [PMID 35687106]; GTF3C3 (BioGRID) [PMID 33961781]; HNRNPR (BioGRID) [PMID 35687106]; HNRNPUL1 (BioGRID) [PMID 35687106]; HPS3 (BioGRID) [PMID 33961781]; HRNR (BioGRID) [PMID 35687106]; HSP90AA1 (BioGRID) [PMID 22939624, 35687106]; HSP90AB1 (IntAct/BioGRID) [PMID 22939624, 35687106]; HSP90B1 (BioGRID) [PMID 35687106].
ARMC5 interacts with HSPA1A (BioGRID) [PMID 35687106]; HSPA1B (BioGRID) [PMID 35687106]; HSPA1L (BioGRID) [PMID 35687106]; HSPA2 (BioGRID) [PMID 35687106]; HSPA4 (BioGRID) [PMID 35687106]; HSPA4L (BioGRID) [PMID 35687106]; HSPA5 (BioGRID) [PMID 35687106]; HSPA6 (BioGRID) [PMID 35687106]; HSPA7 (BioGRID) [PMID 35687106]; HSPA8 (BioGRID) [PMID 33961781, 35687106]; HSPA9 (BioGRID) [PMID 35687106]; HSPD1 (BioGRID) [PMID 35687106]; HSPH1 (BioGRID) [PMID 35687106]; HUWE1 (BioGRID) [PMID 35687106]; IARS2 (BioGRID) [PMID 35687106]; IGF2BP1 (BioGRID) [PMID 35687106]; IQGAP3 (BioGRID) [PMID 33961781]; IRS4 (BioGRID) [PMID 35687106]; KARS1 (BioGRID) [PMID 35687106]; KHDRBS1 (BioGRID) [PMID 35687106]; KIF5B (BioGRID) [PMID 35687106]; KLC2 (BioGRID) [PMID 35687106]; KLC4 (BioGRID) [PMID 35687106]; KPNA2 (BioGRID) [PMID 35687106]; KPNB1 (BioGRID) [PMID 35687106].
ARMC5 interacts with LGALS3BP (BioGRID) [PMID 35687106]; LMO2 (IntAct/BioGRID) [PMID 28514442, 33961781]; LONP1 (BioGRID) [PMID 35687106]; LRRC47 (BioGRID) [PMID 35687106]; LTA4H (BioGRID) [PMID 35687106]; MAGED1 (BioGRID) [PMID 35687106]; MAGED2 (BioGRID) [PMID 35687106]; MAGED4 (BioGRID) [PMID 35687106]; MAGED4B (BioGRID) [PMID 35687106]; MARS1 (BioGRID) [PMID 35687106]; MCM4 (BioGRID) [PMID 35687106]; MCM6 (BioGRID) [PMID 35687106]; MKRN3 (IntAct/BioGRID) [PMID 32296183]; MSN (BioGRID) [PMID 35687106]; MTHFD1 (BioGRID) [PMID 35687106]; MYZAP (BioGRID) [PMID 33961781]; NCAPG2 (BioGRID) [PMID 33961781]; NCL (BioGRID) [PMID 35687106]; NFATC4 (BioGRID) [PMID 35687106]; NOP2 (BioGRID) [PMID 35687106]; NPEPPS (BioGRID) [PMID 35687106]; NSUN2 (BioGRID) [PMID 35687106]; NUP93 (BioGRID) [PMID 35687106]; PABPC1 (BioGRID) [PMID 35687106]; PABPC4 (BioGRID) [PMID 35687106].
ARMC5 interacts with PARP1 (BioGRID) [PMID 35687106]; PDIA4 (BioGRID) [PMID 35687106]; PFAS (BioGRID) [PMID 35687106]; PGM3 (BioGRID) [PMID 35687106]; PHGDH (BioGRID) [PMID 35687106]; POLR2A (BioGRID) [PMID 33961781, 35687106]; POLR2M (BioGRID) [PMID 33961781]; PPM1G (BioGRID) [PMID 35687106]; PRKN (BioGRID) [PMID 35256949]; PRR35 (IntAct/BioGRID) [PMID 32296183]; PSMA3 (BioGRID) [PMID 35687106]; PSMD1 (BioGRID) [PMID 35687106]; PSMD2 (BioGRID) [PMID 35687106]; PSMD4 (BioGRID) [PMID 35687106]; RAF1 (BioGRID) [PMID 35687106]; RARS1 (BioGRID) [PMID 35687106]; RBBP4 (BioGRID) [PMID 35687106]; RBM14 (BioGRID) [PMID 35687106]; RBM34 (BioGRID) [PMID 35687106]; RBM39 (BioGRID) [PMID 35687106]; RIGI (BioGRID) [PMID 32513696]; RIPK4 (IntAct/BioGRID) [PMID 26972000]; RNPEP (BioGRID) [PMID 35687106]; RPAP2 (BioGRID) [PMID 33961781]; RPL13 (BioGRID) [PMID 35687106].
ARMC5 interacts with RPL4 (BioGRID) [PMID 35687106]; RPN1 (BioGRID) [PMID 35687106]; RTCB (BioGRID) [PMID 35687106]; RUVBL1 (BioGRID) [PMID 35687106]; RUVBL2 (BioGRID) [PMID 35687106]; SAMHD1 (BioGRID) [PMID 35687106]; SDHA (BioGRID) [PMID 35687106]; SEPTIN11 (BioGRID) [PMID 35687106]; SEPTIN9 (BioGRID) [PMID 35687106]; SERPINA1 (BioGRID) [PMID 35687106]; SF3B3 (BioGRID) [PMID 35687106]; SHMT2 (BioGRID) [PMID 35687106]; SLC25A12 (BioGRID) [PMID 35687106]; SLC25A5 (BioGRID) [PMID 35687106]; SLFN11 (BioGRID) [PMID 35687106]; SND1 (BioGRID) [PMID 35687106]; SNX1 (BioGRID) [PMID 35687106]; SPAG8 (IntAct/BioGRID) [PMID 32296183]; SPTLC1 (BioGRID) [PMID 35687106]; TAF15 (BioGRID) [PMID 35687106]; TAF6L (BioGRID) [PMID 33961781]; TBCD (BioGRID) [PMID 33961781]; TF (BioGRID) [PMID 35687106]; TFRC (BioGRID) [PMID 35687106]; TLX3 (IntAct/BioGRID) [PMID 32296183].
ARMC5 interacts with TNRC6A (BioGRID) [PMID 35687106]; TNRC6B (BioGRID) [PMID 35687106]; TRAP1 (BioGRID) [PMID 35687106]; TRIM28 (BioGRID) [PMID 35687106]; TRIM32 (BioGRID) [PMID 35687106]; TUBB (BioGRID) [PMID 35687106]; TUBB2A (BioGRID) [PMID 35687106]; TUBB6 (BioGRID) [PMID 35687106]; TUBG1 (BioGRID) [PMID 23443559]; TUBGCP6 (BioGRID) [PMID 33961781]; TUFM (BioGRID) [PMID 35687106]; UBA1 (BioGRID) [PMID 35687106]; UBC (BioGRID) [PMID 35687106]; UNC45A (BioGRID) [PMID 35687106]; USHBP1 (IntAct/BioGRID) [PMID 32296183]; USP10 (BioGRID) [PMID 35687106]; USP5 (BioGRID) [PMID 35687106]; USP7 (BioGRID) [PMID 33544460]; VARS1 (BioGRID) [PMID 35687106]; VCL (BioGRID) [PMID 35687106]; VCP (BioGRID) [PMID 35687106]; VPS16 (BioGRID) [PMID 35687106]; XPOT (BioGRID) [PMID 35687106]; XRCC6 (BioGRID) [PMID 35687106]; ZNHIT2 (BioGRID) [PMID 33961781].